Organism: Xenopus tropicalis
Source: Gene Ontology annotations
Aspect: molecular function
Evidence codes: IBA biological aspect of ancestor

Genes annotated directly (1):
- slc35b4: enables, IBA

GO term: UDP-xylose transmembrane transporter activity
Enables the transfer of UDP-xylose from one side of a membrane to the other. UDP-xylose is a substance composed of xylose in glycosidic linkage with uridine diphosphate.
Identifier: GO:0005464
Parent terms: is a pyrimidine nucleotide-sugar transmembrane transporter activity
